microRNA set: type I pneumocyte differentiation (GO:0060509)
Species: Mus musculus
Database: miEAA, GO Annotations indirect mature

microRNAs (65):
- mmu-miR-712-5p
- mmu-miR-27a-5p
- mmu-miR-202-3p
- mmu-miR-452-3p
- mmu-miR-190a-5p
- mmu-miR-129-1-3p
- mmu-miR-10a-3p
- mmu-miR-134-5p
- mmu-miR-3064-5p
- mmu-miR-17-5p
- mmu-miR-3090-5p
- mmu-miR-1199-5p
- mmu-miR-495-3p
- mmu-miR-1a-3p
- mmu-miR-1192
- mmu-miR-3065-5p
- mmu-miR-465a-5p
- mmu-miR-410-3p
- mmu-miR-466i-3p
- mmu-miR-344e-3p
- mmu-miR-7b-5p
- mmu-miR-143-3p
- mmu-miR-340-5p
- mmu-miR-129-2-3p
- mmu-miR-29a-3p
- mmu-miR-465c-5p
- mmu-miR-124-5p
- mmu-miR-18a-5p
- mmu-miR-181a-5p
- mmu-miR-1195
- mmu-miR-30e-5p
- mmu-miR-223-3p
- mmu-miR-7a-5p
- mmu-miR-329-3p
- mmu-miR-362-3p
- mmu-miR-362-5p
- mmu-miR-3085-3p
- mmu-miR-124-3p
- mmu-miR-202-5p
- mmu-miR-494-3p
- mmu-miR-136-5p
- mmu-miR-344b-3p
- mmu-miR-205-5p
- mmu-miR-669a-3p
- mmu-miR-3089-5p
- mmu-miR-380-3p
- mmu-miR-465b-5p
- mmu-miR-343
- mmu-miR-133a-3p
- mmu-miR-344d-3p
- mmu-miR-126a-5p
- mmu-miR-324-3p
- mmu-miR-669o-3p
- mmu-miR-9-5p
- mmu-miR-155-5p
- mmu-miR-669a-3-3p
- mmu-miR-5101
- mmu-miR-15a-5p
- mmu-miR-590-3p
- mmu-miR-29b-3p
- mmu-miR-346-3p
- mmu-miR-3473c
- mmu-miR-145a-5p
- mmu-miR-3087-3p
- mmu-miR-1948-3p
